Organism: Homo sapiens
Source: Probes & Drugs

Targets (4):
- PRSS1 (serine protease 1): biochemical pActivity 6.85
- PRSS2 (serine protease 2): biochemical pActivity 4.77
- F2 (coagulation factor II, thrombin): biochemical pActivity 6.68
- F10 (coagulation factor X): biochemical pActivity 4.32

Compound: PD006945
